Relations of Homo sapiens TCIM in curated interaction databases, through Pathway Commons

TCIM interacts with ACO2 (IntAct/BioGRID) [PMID 30021884]; ELAVL1 (BioGRID) [PMID 19322201]; HNF4A (BIND) [PMID 14988562]; HNRNPH1 (BioGRID) [PMID 26760575]; ONECUT1 (BIND) [PMID 14988562]; ZRANB1 (BioGRID) [PMID 35944360].